Organism: Sus scrofa
Source: Gene Ontology annotations
Aspect: molecular function
Evidence codes: IEA electronic annotation

Genes annotated directly (2):
- GTPBP2 (GTP binding protein 2): enables, IEA
- NEMF (nuclear export mediator factor): enables, IEA

GO term: alpha-aminoacyl-tRNA binding
Binding to an alpha-aminoacyl-tRNA.
Identifier: GO:1904678
Parent terms: is a RNA binding
